# Natural Killer Cell, kidney

Organism: Homo sapiens
Source: Human Reference Atlas ASCT+B tables
Organ: kidney
References: PMID:31249312, PMCID:PMC6597610; https://doi.org/10.1038/s41467-019-10861-2; https://doi.org/10.1038/s41586-020-2941-1; https://doi.org/10.1172/jci.insight.133267; https://doi.org/10.1126/science.aat5031

Gene markers (4):
- NKG7 (natural killer cell granule protein 7)
- GZMA (granzyme A)
- GNLY (granulysin)
- RUNX3 (RUNX family transcription factor 3)

Located in: Interstitium
